Organism: Homo sapiens
Source: miEAA, miRWalk GO mature

microRNAs (63):
hsa-miR-106b-5p hsa-miR-9-5p hsa-miR-24-3p hsa-miR-375-3p hsa-miR-203a-3p hsa-miR-195-5p hsa-miR-193b-3p hsa-miR-148b-3p hsa-miR-663a hsa-miR-101-3p hsa-miR-15a-5p hsa-miR-324-3p hsa-miR-214-3p hsa-miR-125b-5p hsa-miR-93-3p hsa-miR-342-5p hsa-miR-181c-5p hsa-miR-16-5p hsa-miR-128-3p hsa-miR-34a-5p hsa-miR-19a-3p hsa-miR-30a-5p hsa-miR-26b-5p hsa-miR-135a-5p hsa-miR-199a-3p
hsa-miR-23a-3p hsa-miR-192-5p hsa-miR-199a-5p hsa-miR-335-5p hsa-miR-18a-3p hsa-miR-484 hsa-miR-122-5p hsa-miR-29a-3p hsa-miR-320a-3p hsa-miR-19b-3p hsa-miR-215-5p hsa-miR-204-5p hsa-let-7a-5p hsa-miR-331-3p hsa-miR-185-5p hsa-miR-124-3p hsa-miR-30c-5p hsa-miR-181b-5p hsa-miR-424-5p hsa-miR-1226-3p hsa-miR-21-5p hsa-miR-103a-3p hsa-miR-497-5p hsa-miR-15b-5p hsa-miR-23b-3p
hsa-miR-1296-5p hsa-miR-181d-5p hsa-miR-181a-5p hsa-miR-107 hsa-miR-26a-5p hsa-miR-503-5p hsa-miR-151a-3p hsa-miR-155-5p hsa-miR-92a-3p hsa-miR-18a-5p hsa-miR-145-5p hsa-miR-1-3p hsa-miR-205-5p

microRNA set: GO0045597 positive regulation of cell differentiation
